Organism: Homo sapiens
Source: miEAA, NPInter mature

microRNAs (25):
hsa-miR-122-3p hsa-miR-1253 hsa-miR-128-3p hsa-miR-181a-3p hsa-miR-181b-5p hsa-miR-181c-3p hsa-miR-181d-5p hsa-miR-186-3p hsa-miR-219a-1-3p hsa-miR-224-5p hsa-miR-27a-3p hsa-miR-27b-3p hsa-miR-3198 hsa-miR-370-3p hsa-miR-373-3p hsa-miR-376c-3p hsa-miR-4261 hsa-miR-4262 hsa-miR-4309 hsa-miR-4311 hsa-miR-494-3p hsa-miR-499a-3p hsa-miR-539-5p hsa-miR-551b-3p hsa-miR-616-3p

microRNA set: SEC22C
